WP_MITOPHAGY
Homo sapiens, MSigDB 2026.2.Hs, WikiPathways

Mitophagy

Exact source: WP5636

Members (77):
NBR1, RHOT1, SAMM50, MAP1LC3A, HIF1A, CITED2, MFN2, RAB7B, SP1, OPTN, AMBRA1, SQSTM1, SMURF1, TAX1BP1, BECN2, CALCOCO2, RABGEF1, FUNDC1, FIS1, SIAH1, ATG9B, USP8, EIF2AK3, TRAF2, RAB5A,
FOXO3, CSNK2A1, MTX1, MITF, TBC1D17, RAB5C, ATG9A, ULK1, PGAM5, MFN1, ATF4, BNIP3, BCL2L1, EIF2S1, FKBP8, MAPK9, PINK1, MAPK10, PRKN, TOMM20, TFE3, TOMM7, ARIH1, OPA1, JUN,
NLRX1, TOMM70, TBK1, RAB7A, VCP, TOMM40, BECN1, PHB2, E2F1, CCZ1, CSNK2A2, RHOT2, CSNK2A3, KRAS, AMFR, BCL2L13, TFEB, MAPK8, USP30, MUL1, USP15, TBC1D15, SRC, MARCHF5, HUWE1,
BNIP3L, RAB5B
